Compound: FMK
Species: Homo sapiens
Database: Probes & Drugs

Targets (8):
- RPS6KA3 (ribosomal protein S6 kinase A3): inhibitor; biochemical pActivity 7.82; cellular pActivity 6.82
- EPHA2 (EPH receptor A2): biochemical pActivity 6.12
- SRC (SRC proto-oncogene, non-receptor tyrosine kinase): biochemical pActivity 6.25
- VCP (valosin containing protein): covalent; cellular pActivity 4.33
- RPS6KB1 (ribosomal protein S6 kinase B1): biochemical pActivity 6.02
- LCK (LCK proto-oncogene, Src family tyrosine kinase): biochemical pActivity 6.12
- YES1 (YES proto-oncogene 1, Src family tyrosine kinase): biochemical pActivity 6.29
- FYN (FYN proto-oncogene, Src family tyrosine kinase): biochemical pActivity 9.0
